Organism: Drosophila melanogaster
Source: miRecords validated targets

Validated targets (2):
- Ubx (Ultrabithorax): PMID 18172160
- abd-A (abdominal A): PMID 18172160

microRNA: dme-miR-iab-4as-5p
